Organism: Homo sapiens
Source: Comparative Toxicogenomics Database

Marker or mechanism genes (6):
- CPE (carboxypeptidase E): PMID 15358678
- GNAS (GNAS complex locus): PMID 1594625, 1944469
- MTOR (mechanistic target of rapamycin kinase): PMID 29384525
- NFE2L2 (NFE2 like bZIP transcription factor 2): PMID 38043716
- RELA (RELA proto-oncogene, NF-kB subunit): PMID 38043716
- SIRT1 (sirtuin 1): PMID 38043716

Disease: Endocrine System Diseases
Identifier: MESH:D004700
